cerebral cavernous malformation 2
Homo sapiens, Alliance of Genome Resources disease annotations

A cerebral cavernous malformation that has material basis in mutation in the CCM2 gene on chromosome 7p13.

Identifier: DOID:0060670
Synonyms: CCM2; CCM2-related condition; CCM2-related disorders; cerebral cavernous malformations 2
Parent terms: is a autosomal dominant disease; is a intellectual disability; is a Familial Cerebral Cavernous Malformation; is a Micrognathism
Evidence codes: IAGP association of genotype and phenotype; IEA electronic annotation

Associated genes (1):
- CCM2 (CCM2 scaffold protein): implicated via orthology, IEA based on Ccm2 (Mmu) | implicated, IAGP
